# amino acid transmembrane transport

Organism: Homo sapiens
Source: Harmonizome dataset GO Biological Process Annotations
Set type: biological process
Association: gene-biological process associations from curated gene annotations
Measurement: association by literature curation

The directed movement of amino acids, organic acids containing one or more amino substituents across a membrane by means of some agent such as a transporter or pore. (Gene Ontology, GO_0003333)

Genes (57):
SLC38A5, SLC1A6, SLC25A15, SLC7A13, SLC1A3, SLC1A4, SLC25A22, SLC6A9, SLC43A2, SLC7A11, SLC7A14, SLC66A1, SLC38A2, SLC6A18, SLC6A20, SLC7A8, SLC36A3, SLC7A4, SLC17A7, SLC17A6, SLC3A1, SLC7A5, SLC1A7, SLC7A6, SLC38A4,
SLC38A3, SLC36A2, PEX3, SLC38A7, SLC6A8, SLC25A12, SLC25A26, SLC38A11, SLC1A2, SLC7A2, SLC38A6, SLC17A8, SLC7A1, SLC6A15, SLC1A1, SLC15A4, SLC38A9, SLC1A5, SLC38A8, SLC7A3, SLC36A4, SLC36A1, SLC16A12, SLC7A9, SLC6A14,
SLC7A10, SLC38A10, SLC25A13, SLC38A1, SLC7A7, SLC32A1, SLC43A1

Link: http://amigo.geneontology.org/amigo/term/GO:0003333
